ethanol catabolic process
Saccharomyces cerevisiae S288C, Gene Ontology annotations

The chemical reactions and pathways resulting in the breakdown of ethanol, CH3-CH2-OH, a colorless, water-miscible, flammable liquid produced by alcoholic fermentation.

Identifier: GO:0006068
Synonyms: ethanol breakdown; ethanol catabolism; ethanol degradation
Parent terms: is a ethanol metabolic process; is a primary alcohol catabolic process
Aspect: biological process
Evidence codes: IEA electronic annotation; RCA reviewed computational analysis

Genes annotated directly (2):
- ALD5 (aldehyde dehydrogenase (NAD(P)(+)) ALD5): involved in, IEA
- ALD6 (aldehyde dehydrogenase (NADP(+)) ALD6): involved in, IEA

Genes annotated directly: involved in, RCA (8):
ACS1, ACS2, ADH1, ADH2, ADH3, ADH4, ADH5, ALD2
